# MAPK cascade involved in axon regeneration (GO:1903616)

Organism: Caenorhabditis elegans
Source: WormEnrichr library Coexpression Predicted GO Biological Process 2018
Set type: genes predicted for the term from their co-expression with genes already linked to it

Genes (152):
gpcp-1 F43B10.1 zip-2 unc-53 egl-19 unc-79 unc-2 klc-2 pde-4 sma-9 nep-2 vhp-1 gap-1 mrp-1 dep-1 kin-36 nhr-3 ccch-1 tub-2 dlk-1 hlh-30 jun-1 cpna-1 exc-5 tmc-1
acy-3 acy-1 clp-4 unc-36 unc-49 mak-2 rfip-1 ccb-1 aat-5 olrn-1 unc-9 cpna-5 lin-59 cdk-14 let-756 nhl-1 ace-2 sek-1 trak-1 F54D1.6 mrp-2 ace-1 tag-343 zfh-2 unc-64
uig-1 frm-3 nkb-3 egl-10 feh-1 unc-10 ist-1 syx-2 soc-2 F21D12.3 lin-14 twk-8 tpa-1 sad-1 cca-1 bicd-1 ipp-5 hda-4 unc-43 gid-2 snf-11 fut-8 unc-73 unc-82 nipi-3
kin-29 kin-1 rpl-11.2 ipla-2 ceh-18 rbf-1 rig-6 unc-96 gbb-1 nlg-1 unc-13 tax-6 hlb-1 lgc-39 abts-3 jph-1 unc-14 pat-12 ckr-2 lin-18 tom-1 mab-31 lfe-2 dyc-1 bar-1
iff-2 egl-13 kcc-2 clip-1 eff-1 ncr-1 deb-1 mca-2 kin-2 ptl-1 unc-83 ZC190.4 aex-3 pdfr-1 eps-8 ras-1 svh-2 shn-1 syd-1 unc-80 camt-1 C18B2.4 egl-15 slo-2 atgp-1
mef-2 svh-5 egl-44 catp-1 pat-2 daf-12 plc-1 rei-2 exc-7 fbxl-1 saeg-1 nhx-5 sem-4 hlh-11 mlk-1 nhx-4 unc-103 mgl-2 dyn-1 lin-2 pry-1 hif-1 egl-8 slo-1 bug-1
fos-1 unc-18
